Organism: Homo sapiens
Source: miEAA, miRTarBase mature

microRNAs (12):
- hsa-miR-6756-3p
- hsa-miR-3667-3p
- hsa-miR-99b-3p
- hsa-miR-615-3p
- hsa-miR-3685
- hsa-miR-335-5p
- hsa-miR-362-3p
- hsa-miR-4640-3p
- hsa-miR-8485
- hsa-miR-3127-3p
- hsa-miR-155-3p
- hsa-miR-329-3p

microRNA set: KIRREL1
